Organism: Rattus norvegicus
Source: Alliance of Genome Resources disease annotations
Evidence codes: IEA electronic annotation

Associated genes (1):
- Tff1 (trefoil factor 1): marker via orthology, IEA based on TFF1 (Hsa)

Further genes annotated to more specific terms (2):
- Runx1 (RUNX family transcription factor 1)
- Cd44 (CD44 molecule)

Disease: signet ring cell adenocarcinoma
An adenocarcinoma that derives from epithelial cells originating in glandular tissue, which have signet ring appearance.
Identifier: DOID:3493
Synonyms: signet ring carcinoma; signet ring cell carcinoma
Parent terms: is a adenocarcinoma; is a Cystic, Mucinous, and Serous Neoplasms
Child terms with annotated genes: colon signet ring adenocarcinoma (1); Krukenberg carcinoma (1)
